Gene set: heart anomalies, congenital
Species: Homo sapiens
Database: Harmonizome dataset GAD Gene-Disease Associations
Description: disease cluster belonging to disease group cardiovascular (Genetic Association Database)
Set type: disease
Association: gene-disease associations curated from genetic association studies
Measurement: genetic association by data aggregation from genome-wide association and other genetic association studies

Genes (16):
ADD1, SLC19A1, ITGB3, NPPA, F2, NOS3, MTHFR, GJA1, F7, CITED2, MTR, HOXC5, CKM, TNF, HOXC4, MTHFD1
